PRSS35 (Homo sapiens): relations recorded in MSigDB transcription factor motif sets

PRSS35 has its expression controlled by FOXA1; GFI1; NF1; NKX2-1; NR1H4; POU1F1; RUNX1.